Organism: Homo sapiens
Source: KEA3, ARCHS4.coexp library
Content: genes co-expressed with the kinase across public RNA-seq samples

Co-expressed genes (300):
MMD RUFY1 GVINP1 NCF2 ERBIN WDFY4 LILRB2 ACSL1 TNFRSF1B ARHGAP6 ADGRE1 FGL2 UNC13D TNFRSF10C MBNL1 GP9 TUBA8 MNDA IRAG1 USP15 KDM7A TRIM58 PTPRC LRRK2 FYB1
DDX11L9 MFAP3L XPO6 CASP1 TYK2 ACRBP PARP14 HLA-E RASSF2 MYCBP2 TRANK1 PPM1A ITPR2 TECPR2 SMAP2 ARHGAP26 CYTH1 CMTM5 CAVIN2 GRAP2 KCNE3 PTK2B LCP1 TMEM154 HLA-B
PTGS1 PTAFR PIK3CD CFP ELOVL7 IRAK3 CLEC7A AQP9 RNF11 WAS SEMA4D APBB1IP TFEB LAPTM5 AKAP13 RAB27B RGS10 LIMS1 LILRB3 ARAP1 MARCHF2 HLA-A RAB37 CD226 MPEG1
MYO1G CR1 PADI4 LSP1 PARVG ITGB2 CLEC1B ACAP2 LILRA1 TSPAN33 FNBP1 FCGR2C CFLAR PLEKHA2 IL6R STAT6 ATG16L2 IGF2R ITGAM DDX60L MX2 PSTPIP2 ATM GP6 CD53
ZNF185 DDX11L10 SH3BGRL2 TGFB1 PPP3R1 TREML1 LYN TACC1 H2AC6 SLC12A6 MYO9B INPP5D VASP SPX ADIPOR1 CASP4 NPL TMEM140 FLI1 PF4V1 ADAM8 PRKCD GGTA1P LCP2 NCF1B
JAML NBEAL2 NCOA4 NIBAN1 PCGF5 PREX1 DENND3 SORL1 BLTP1 FMNL1 SNN TAP2 EPB41 TET2 GRK6 LGALS9 EFHD2 HERC1 ALOX5 CHST15 FPR2 FERMT3 STK40 PTPN18 RGS18
DOCK10 MBD2 CPPED1 STAT5B CTSS ITM2B GPR55 CAB39 GRK2 ANO6 MAP3K3 DOCK2 MAP3K7CL ATP11B APOL6 RPS6KA1 SKAP2 PF4 IQGAP1 NCF1 MAX PLEKHO2 GPSM3 STX11 ITGB3
BACH1 SIRPB1 HCK SLC6A6 LY6G6F ACTR2 PICALM NCK2 FPR1 JAK3 IRF2 CYBB RASSF3 MCL1 LNPEP MCTP1 PTPRJ PROK2 SSH2 EHBP1L1 TBXAS1 AQP10 ARHGAP30 SELP EVI2B
PPP1R18 LYST TLN1 TLR4 PIK3AP1 CXCR2 NCF1C GCA TLR1 CXCR2P1 P2RY13 BTK MPP1 ADGRE3 PCNX1 CLEC12A PLEKHO1 NFAM1 ADGRE5 CSF2RB FGR WIPF1 SYK DOCK8 NIN
ADCY7 ABTB1 CORO1A DPYD PRKAR2B ARHGAP25 OGFRL1 ELF1 MTPN HCLS1 PACSIN2 STK4 PTCRA TXNIP SMCHD1 VNN2 CPNE5 MEGF9 SAMD9L GMIP PLXNC1 SEC14L1 TLR8 GLT1D1 SIRPA
SUN2 PTPN6 UTRN JAK2 P2RX1 MINDY1 ARRB2 NLRC4 TLR6 ALOX12 MOB3A ZDHHC18 DAPP1 ARHGAP45 IGSF6 PPP1R9B NADK PRKCB TLR2 LY75 DOCK11 F13A1 NAMPT KLF13 TAGLN2
SMARCA2 RIPOR2 ITGA2B PIK3CG CYTH4 STK10 CCDC88B MYO1F RASA3 RASGRP2 HACD4 GP1BA R3HDM4 MXD1 STXBP2 AKNA TUBB1 PLEK THEMIS2 ENDOD1 PLCB2 IL17RA PPBP XK DOK3

Kinase: MAP3K5 (mitogen-activated protein kinase kinase kinase 5)
